# snorna binding

Organism: Homo sapiens
Source: Harmonizome dataset GO Molecular Function Annotations 2015
Set type: molecular function

Interacting selectively and non-covalently with small nucleolar RNA. (Gene Ontology, GO_0030515)

Genes (24):
DDX21, HEATR1, IMP3, IMP4, ISG20, NHP2, NOP10, NOP14, NOP56, NOP58, NUDT1, NUDT16, NUDT16L1, NUDT4, NUDT5, NUDT7, NUFIP1, RRP9, SNU13, TBL3, UTP15, UTP25, UTP6, WDR3

Link: http://amigo.geneontology.org/amigo/term/GO:0030515
